Organism: Homo sapiens
Source: Human Phenotype Ontology gene annotations

Genes with this phenotype in their diseases (6):
- CYP11A1 (cytochrome P450 family 11 subfamily A member 1): Inherited isolated adrenal insufficiency due to partial CYP11A1 deficiency (ORPHA:289548, very frequent); 46,XY difference of sex development-adrenal insufficiency due to CYP11A1 deficiency (ORPHA:168558, very frequent)
- CYP27A1 (cytochrome P450 family 27 subfamily A member 1): cerebrotendinous xanthomatosis (OMIM:213700)
- DHCR24 (24-dehydrocholesterol reductase): desmosterolosis (OMIM:602398, 2/2)
- HTT (huntingtin): Huntington disease (ORPHA:399, occasional)
- NSDHL (NAD(P) dependent 3-beta-hydroxysteroid dehydrogenase NSDHL): CK syndrome (ORPHA:251383)
- SLC2A3 (solute carrier family 2 member 3): Huntington disease (ORPHA:399, occasional)

Genes in whose patients this phenotype was looked for and not seen (2):
- APOA2 : (OMIM:621417, 0/2)
- CYP7B1 (cytochrome P450 family 7 subfamily B member 1): hereditary spastic paraplegia 5A (OMIM:270800, 0/9)

Further genes annotated to more specific terms (156):
ABCA1, ABCA2, ABCB4, ABCG5, ABCG8, AIP, ALB, ALG12, ALG6, ALG9, ALMS1, ANGPTL3, APOA1, APOA2, APOA4, APOA5, APOB, APOC2, APOC3, APOE, APTX, ARL6, ATAD3A, ATP6AP1, B4GALT1,
BBIP1, BBS1, BBS10, BBS12, BBS2, BBS4, BBS5, BBS7, BBS9, BUD13, CAV1, CAV3, CELA2A, CEP19, CEP290, CETP, CFAP418, COG4, CREB3L3, CYP7A1, DGAT1, DHCR7, DIO1, DLK1, DYRK1B,
EBP, EMD, EPHX2, FDFT1, FHL1, FLCN, GALK1, GALNT2, GBA1, GHR, GPIHBP1, GPR101, HERC2, HSD3B7, IFT172, IFT27, IFT56, IFT74, IL12A, IL12RB1, IRF5, JAG1, KIF12, LCAT, LDLR,
LDLRAP1, LIPA, LIPC, LMNA, LPL, LRP6, LZTFL1, MAGEL2, MEF2A, MEG3, MKKS, MKRN3, MKRN3-AS1, MKS1, MMEL1, MSMO1, MTTP, MYO5B, NGLY1, NPAP1, NPHP1, NPHS1, NUP107, OCRL, PCSK9,
PCYT1A, PEX12, PHKA2, PHKB, PHKG2, PIK3R5, PLAAT3, PMM2, PNKP, PNLIP, POU2AF1, PPARG, PPP1R17, PSAP, PSMB8, PWAR1, PWRN1, PYGL, RAI1, RSPO1, RTL1, SAR1B, SC5D, SCAPER, SCARB2,
SCLT1, SDCCAG8, SERAC1, SETX, SLC25A13, SLC25A36, SLC37A4, SLC7A7, SMPD1, SNHG14, SNORD115-1, SNORD116-1, SPIB, SYNE1, SYNE2, TAFAZZIN, TBCK, TBL1X, TDP1, TMEM43, TNFSF15, TNPO3, TRIM32, TSHB, TTC8,
TTPA, UBE3B, UBR1, VMA12, VMA22, WDPCP

Phenotype: Abnormal circulating cholesterol concentration
Any deviation from the normal concentration of cholesterol in the blood circulation.
Identifier: HP:0003107
Synonyms: Abnormal cholesterol homeostasis; Abnormality of cholesterol metabolism
Parent terms: is a Abnormal circulating lipid concentration
Child terms with annotated genes: Hypercholesterolemia (79); Hypocholesterolemia (20); Elevated 8-dehydrocholesterol (2); Elevated 8(9)-cholestenol (2); Abnormal circulating lipoprotein cholesterol concentration (96); Abnormal circulating 7-dehydrocholesterol concentration (1); Elevated circulating lathosterol concentration (1); Elevated circulating desmosterol concentration (1)
